inosine transport
Sus scrofa, Gene Ontology annotations

The directed movement of the purine ribonucleoside inosine, also known as hypoxanthine riboside, into, out of or within a cell, or between cells, by means of some agent such as a transporter or pore.

Identifier: GO:0035340
Synonyms: hypoxanthine riboside transport
Parent terms: is a nucleoside transport
Aspect: biological process
Evidence codes: IEA electronic annotation

Genes annotated directly (2):
- SLC28A2 (solute carrier family 28 member 2): involved in, IEA
- SLC29A2 (solute carrier family 29 member 2): involved in, IEA
